Gene set: TG(20:1(11Z)/18:2(9Z,12Z)/18:2(9Z,12Z))
Species: Homo sapiens
Database: Harmonizome dataset HMDB Metabolites of Enzymes
Link: http://www.hmdb.ca/metabolites/HMDB50589
Set type: metabolite
Association: protein-metabolite associations by manual literature curation
Measurement: association by literature curation

Genes (34):
LIPG CPT1A APOA1 MOGAT3 LIPE PNPLA4 CES1 CPT1B DGAT1 PLB1 MOGAT2 DGAT2 MTTP P4HB APOA5 APOC3 SLC27A1 APOE PNLIP CETP APOA4 CD36 PNLIPRP2 MOGAT1 LIPC
PNLIPRP1 LIPA MGLL CEL APOB CPT2 LPL LIPF PNPLA3
